Organism: Homo sapiens
Source: Enrichr library Virus-Host PPI P-HIPSTer 2020
Set type: human proteins that interact, or are predicted to interact, with a virus or viral protein
Resource: http://phipster.org/

Genes (38):
- STAT1 (signal transducer and activator of transcription 1)
- ATM (ATM serine/threonine kinase)
- AP2A1 (adaptor related protein complex 2 subunit alpha 1)
- LILRB2 (leukocyte immunoglobulin like receptor B2)
- YWHAZ (tyrosine 3-monooxygenase/tryptophan 5-monooxygenase activation protein zeta)
- TERF2 (telomeric repeat binding factor 2)
- MSN (moesin)
- LILRB1 (leukocyte immunoglobulin like receptor B1)
- SRC (SRC proto-oncogene, non-receptor tyrosine kinase)
- ARHGEF4 (Rho guanine nucleotide exchange factor 4)
- EZR (ezrin)
- YWHAB (tyrosine 3-monooxygenase/tryptophan 5-monooxygenase activation protein beta)
- STAT3 (signal transducer and activator of transcription 3)
- FN1 (fibronectin 1)
- APP (amyloid beta precursor protein)
- GAPDH (glyceraldehyde-3-phosphate dehydrogenase)
- EP300 (EP300 lysine acetyltransferase)
- NPM1 (nucleophosmin 1)
- GRB2 (growth factor receptor bound protein 2)
- UBD (ubiquitin like modifier D)
- YWHAQ (tyrosine 3-monooxygenase/tryptophan 5-monooxygenase activation protein theta)
- SFN (stratifin)
- BRCA1 (BRCA1 DNA repair associated)
- RAD23B (RAD23 nucleotide excision repair protein B)
- YWHAE (tyrosine 3-monooxygenase/tryptophan 5-monooxygenase activation protein epsilon)
- ITGA4 (integrin subunit alpha 4)
- TERF1 (telomeric repeat binding factor 1)
- YWHAG (tyrosine 3-monooxygenase/tryptophan 5-monooxygenase activation protein gamma)
- CSNK2A1 (casein kinase 2 alpha 1)
- UBC (ubiquitin C)
- IGSF8 (immunoglobulin superfamily member 8)
- VCAM1 (vascular cell adhesion molecule 1)
- SQSTM1 (sequestosome 1)
- YWHAH (tyrosine 3-monooxygenase/tryptophan 5-monooxygenase activation protein eta)
- KIR3DS1 (killer cell immunoglobulin like receptor, three Ig domains and short cytoplasmic tail 1)
- SUMO2 (small ubiquitin like modifier 2)
- BAG3 (BAG cochaperone 3)
- CD8A (CD8 subunit alpha)

Gene set: Norovirus Hu/GII.4/CHDC2094/1974/US VP1
